Gene list: transmembrane receptor protein phosphatase activity
Species: Homo sapiens
Database: Harmonizome dataset GO Molecular Function Annotations 2015
Description: Combining with a signal and transmitting the signal from one side of the membrane to the other to initiate a change in cell activity by catalysis of the reaction: a phosphoprotein + H2O = a protein + phosphate. (Gene Ontology, GO_0019198)
Link: http://amigo.geneontology.org/amigo/term/GO:0019198
Set type: molecular function

Genes (16):
- PTPN6 (protein tyrosine phosphatase non-receptor type 6)
- PTPRA (protein tyrosine phosphatase receptor type A)
- PTPRB (protein tyrosine phosphatase receptor type B)
- PTPRC (protein tyrosine phosphatase receptor type C)
- PTPRD (protein tyrosine phosphatase receptor type D)
- PTPRE (protein tyrosine phosphatase receptor type E)
- PTPRF (protein tyrosine phosphatase receptor type F)
- PTPRG (protein tyrosine phosphatase receptor type G)
- PTPRK (protein tyrosine phosphatase receptor type K)
- PTPRM (protein tyrosine phosphatase receptor type M)
- PTPRN2 (protein tyrosine phosphatase receptor type N2)
- PTPRO (protein tyrosine phosphatase receptor type O)
- PTPRR (protein tyrosine phosphatase receptor type R)
- PTPRS (protein tyrosine phosphatase receptor type S)
- PTPRU (protein tyrosine phosphatase receptor type U)
- PTPRZ1 (protein tyrosine phosphatase receptor type Z1)
